# cerebellar atrophy, visual impairment, and psychomotor retardation

Organism: Drosophila melanogaster
Source: Alliance of Genome Resources disease annotations
Evidence codes: IEA electronic annotation

A syndrome that is characterized by cerebellar atrophy, visual impairment and psychomotor retardation and that has material basis in homozygous mutation in the EMC1 gene on chromosome 1p36.

Associated genes (1):
- EMC1 (ER membrane protein complex subunit 1): implicated, CEA (P{GD2851}unspecified) PMID:35234901; CEA (P{GD2851}unspecified) PMID:39456191; CEA (P{KK102784}unspecified) PMID:35234901; 4 more | implicated via orthology, IEA based on EMC1 (Hsa)

Identifier: DOID:0081276
Synonyms: CAVIPMR; EMC1-RELATED CONDITION; EMC1-RELATED DISORDER
Parent terms: is a autosomal recessive disease; is a syndrome; is a Vision Disorders; is a Psychomotor Disorders; is a primary cerebellar degeneration
